Organism: Danio rerio
Source: Alliance of Genome Resources disease annotations
Evidence codes: IEA electronic annotation

Associated genes (2):
- nrip1a (nuclear receptor interacting protein 1a): implicated via orthology, IEA based on NRIP1 (Hsa)
- nrip1b (nuclear receptor interacting protein 1b): implicated via orthology, IEA based on NRIP1 (Hsa)

Disease: congenital anomalies of the kidney and urinary tract 3
A congenital anomalies of the kidney and urinary tract that has material basis in heterozygous mutation in the NRIP1 gene on chromosome 21q11-q21.
Identifier: DOID:0051078
Synonyms: CAKUT3; congenital anomalies of kidney and urinary tract 3; NRIP1-related condition
Parent terms: is a congenital anomalies of the kidney and urinary tract
